# linoleate 13S-lipoxygenase activity

Organism: Mus musculus
Source: Gene Ontology annotations
Aspect: molecular function
Evidence codes: IBA biological aspect of ancestor; IEA electronic annotation; IMP mutant phenotype; ISO sequence orthology; ISS sequence or structural similarity

Catalysis of the reaction: linoleate + O2 = (9Z,11E)-(13S)-13-hydroperoxyoctadeca-9,11-dienoate.

Genes annotated directly (4):
- Alox12 (arachidonate 12-lipoxygenase): enables, IMP PMID:11256953; IBA; IEA; ISO
- Alox12e (arachidonate lipoxygenase, epidermal): enables, IMP PMID:11256953; IBA; IEA
- Alox15 (arachidonate 15-lipoxygenase): enables, IEA; ISS; IBA; ISO
- Alox8 (arachidonate 8-lipoxygenase): enables, IEA; ISO

Identifier: GO:0016165
Parent terms: is a oxidoreductase activity, acting on single donors with incorporation of molecular oxygen, incorporation of two atoms of oxygen
